Cell type: Mast cells
Species: Homo sapiens
Database: PanglaoDB
Organ: Immune system
Germ layer: Mesoderm

Canonical markers (127):
RIOK2, LSAMP, SLC31A2, SMPX, GP1BA, SLC7A5, ST6GALNAC3, MRGPRX2, MFGE8, OAF, CCR3, CXCR4, SLC45A3, LRATD1, STK32B, ACHE, MCEMP1, TPSG1, KDELR3, CRH, SOCS2, A4GALT, CPA3, GNAI1, TIAM2,
STARD13, PAPSS2, IL17A, DAPP1, HS3ST3A1, MEIS2, KCNE3, CXCR2, CREB3L1, SLC6A4, NCEH1, CTSG, TPSAB1, FCER2, MLPH, GPR34, BBS10, HS6ST2, VWA5A, KIT, HSD11B1, EDNRA, CCDC141, EXT1, ENAH,
RAPGEF2, RBFOX1, SPRED1, PCBD1, COBL, HS2ST1, RAB27B, DNM3, CHST1, LIMA1, ACER3, RGS13, MILR1, C2, UNC13B, MAOB, CSF2RB, CDC42BPA, DGKI, CCL7, CMA1, TPSB2, RNF128, PCDH7, SGCE,
ENPP3, LRRC66, ATL2, IL2RA, HSPA13, RNF180, SLC29A1, SMARCA1, IDS, NDST2, NIBAN2, OPTN, DYNC2I1, COPZ2, HDC, HPGDS, FCER1A, PLAU, ADORA3, CD55, MITF, GASK1B, ENO2, GRIK2, MRGPRX1,
CDH9, DUSP1, TCF7L1, ESYT3, ROR1, PCP4L1, ADAMTS9, DDC, TRANK1, ARMCX3, CCL2, CCR5, BMPR2, DCLK3, NEO1, ZDHHC13, GPM6A, HS3ST1, GNAZ, KRT4, PDE1C, OSBPL8, LTC4S, CD274, IL33R,
SLC4A4, TPH1

Other markers (15):
BTK, CFD, CFP, CPA1, CSRNP1, CYP11A1, HNMT, IL4, MGST2, MS4A2, PLEK, PTGDS, RGS1, SLA, SOCS1
